Organism: Homo sapiens
Source: DisGeNET, all sources
Class: Neoplastic Process

Score below 0.1, mostly text-mined (7):
- EGF (epidermal growth factor)
- EGFR (epidermal growth factor receptor)
- PIK3CA (phosphatidylinositol-4,5-bisphosphate 3-kinase catalytic subunit alpha)
- PIK3CB (phosphatidylinositol-4,5-bisphosphate 3-kinase catalytic subunit beta)
- PIK3CD (phosphatidylinositol-4,5-bisphosphate 3-kinase catalytic subunit delta)
- PIK3CG (phosphatidylinositol-4,5-bisphosphate 3-kinase catalytic subunit gamma)
- TGFBR1 (transforming growth factor beta receptor 1)

Disease: Metastatic Endometrial Carcinoma
UMLS: C0813148
